# M.vrpaaapp

Organism: Caenorhabditis elegans
Source: Alliance of Genome Resources curated wild-type expression

Vulval muscle 1, of lineage M.vrpaaapp.

Genes expressed here (15):
- dhrr-1 (G_PROTEIN_RECEP_F2_4 domain-containing protein): (Nematoda Life Stage, in situ reporter) PMID:7581455
- gly-18 (GLYcosylation related): (Nematoda Life Stage, in situ reporter) PMID:11744632
- unc-53 (Adapter protein unc-53;Calponin-homology (CH) domain-containing protein): (Nematoda Life Stage, in situ reporter) PMID:12091307
- rev-1 (DNA repair protein REV1): (Nematoda Life Stage, in situ reporter) PMID:16480708
- arrd-15 (Arrestin C-terminal-like domain-containing protein;Arrestin domain-containing protein 15): (Nematoda Life Stage, in situ reporter) PMID:7581455
- npr-16 (G-protein coupled receptors family 1 profile domain-containing protein): (Nematoda Life Stage, in situ reporter) PMID:16480708
- egl-15 (Myoblast growth factor receptor egl-15;receptor protein-tyrosine kinase): (Nematoda Life Stage, in situ reporter) PMID:11799068
- M60.6 (Tetraspanin family protein): (Nematoda Life Stage, in situ reporter) PMID:16480708
- ergi-3 (Endoplasmic reticulum-Golgi intermediate compartment protein 3): (Nematoda Life Stage, in situ reporter) PMID:16480708
- fbxl-4 (F-box domain-containing protein): (Nematoda Life Stage, in situ reporter) PMID:11997343
- rbc-1 (RAVE complex protein Rav1 C-terminal domain-containing protein): (Nematoda Life Stage, in situ reporter) PMID:16480708
- F44B9.2 (uncharacterized protein): (Nematoda Life Stage, in situ reporter) PMID:11997343
- ace-1 (Acetylcholinesterase 1): (Nematoda Life Stage, in situ reporter) PMID:10438595
- dhs-5 (putative oxidoreductase dhs-5): (Nematoda Life Stage, in situ reporter) PMID:16480708
- cdh-4 (Cadherin-4): (Nematoda Life Stage, in situ reporter) PMID:16480708

Identifier: WBbt:0004850
Parent terms: is a vm1
